Organism: Mus musculus
Source: miEAA, GO Annotations indirect mature

microRNAs (50):
mmu-miR-1195, mmu-miR-1199-5p, mmu-miR-125a-5p, mmu-miR-125b-5p, mmu-miR-139-5p, mmu-miR-146a-5p, mmu-miR-15a-5p, mmu-miR-16-5p, mmu-miR-181b-5p, mmu-miR-1894-5p, mmu-miR-194-5p, mmu-miR-19b-3p, mmu-miR-21a-3p, mmu-miR-23a-3p, mmu-miR-297b-3p, mmu-miR-3082-3p, mmu-miR-3082-5p, mmu-miR-3089-5p, mmu-miR-3097-3p, mmu-miR-3102-3p, mmu-miR-329-3p, mmu-miR-343, mmu-miR-3473c, mmu-miR-351-5p, mmu-miR-362-3p,
mmu-miR-363-5p, mmu-miR-466a-3p, mmu-miR-466d-3p, mmu-miR-466e-3p, mmu-miR-466f-3p, mmu-miR-466i-3p, mmu-miR-466m-3p, mmu-miR-466n-3p, mmu-miR-466o-3p, mmu-miR-467g, mmu-miR-5135, mmu-miR-665-3p, mmu-miR-669f-3p, mmu-miR-669m-3p, mmu-miR-709, mmu-miR-717, mmu-miR-741-3p, mmu-miR-759, mmu-miR-760-5p, mmu-miR-7a-1-3p, mmu-miR-7a-2-3p, mmu-miR-804, mmu-miR-871-5p, mmu-miR-875-5p, mmu-miR-876-5p

microRNA set: response to type II interferon (GO:0034341)
